Acoustic neuroma
Homo sapiens, Enrichr library Rare Diseases AutoRIF Gene Lists

Set type: genes associated with a disease
Resource: https://amp.pharm.mssm.edu/geneshot/

Genes (154):
FAS, CASP8, PCNA, CDK2, RET, KY, TIMP3, CHEK2, AQP1, NGFR, MARCO, GDNF, CDKN2A, BRAF, LZTR1, STH, DCN, DCC, TNF, TRPV4, HGF, MVD, FH, PGD, MPG,
CDKN1B, MUTYH, CCK, GSTP1, CAPS, NEFH, SEMA3F, CDKN1A, CCND1, CAD, BCR, ANG, PXN, CDC42, VEGFA, FASLG, STAR, EGF, AGA, VHL, C2, C3, COCH, CA2, GAN,
AFP, GSTT1, ARC, OSCAR, MIB1, PRKN, C6, ABO, SMS, STS, CSK, ERBB3, SCD, TP53, MTOR, MSN, LATS2, PTGS2, EPOR, SPARC, NF1, MAL, RHO, CD4, BAD,
KIT, MDM2, FAP, BOLL, INHA, BAP1, THBS1, KIN, AREG, MBP, NRG1, APC, TG, POLE, CYP2D6, MIP, SACS, TGFB1, BDNF, FGF2, RB1, C5, GEM, PAK1, GFAP,
MN1, SMARCB1, DNMT1, CD44, GK, MKI67, PI3, PTEN, FGG, CD34, EPO, POU3F1, PDGFRB, PAK2, IDE, BAX, RAN, LARS1, AIDA, ASL, NGF, RHOA, CAV1, ERBB4, GAL,
AQP4, PDGFB, LIF, MOK, KRAS, REN, MSC, RAC1, EGFR, ERBB2, F2, POMC, DCAF1, TES, ADO, NSF, CD68, KDR, COIL, EGR2, NF2, PIK3CA, TGFB2, HP, MGMT,
TTPA, YAP1, MEN1, ABR
